GO term: regulation of iron ion transport
Species: Pseudomonas aeruginosa PAO1
Database: Gene Ontology annotations
Description: Any process that modulates the frequency, rate or extent of the directed movement of iron ions (Fe) into, out of or within a cell, or between cells, by means of some agent such as a transporter or pore.
Identifier: GO:0034756
Synonyms: regulation of Fe transport; regulation of iron transport
Parent terms: is a regulation of metal ion transport
Regulates: regulates iron ion transport
Aspect: biological process
Evidence codes: IMP mutant phenotype; ISS sequence or structural similarity

Genes annotated directly (10):
- femA (ferric-mycobactin receptor FemA): involved in, IMP PMID:18086184
- foxI (ECF sigma factor FoxI): involved in, IMP PMID:16484199
- foxR (anti-sigma factor FoxR): involved in, IMP PMID:16484199
- PA0471 (transmembrane sensor): involved in, IMP PMID:16484199
- PA0472 (RNA polymerase sigma factor): involved in, IMP PMID:16484199
- PA1300 (ECF subfamily sigma-70 factor): involved in, ISS PMID:18086184
- PA2093 (RNA polymerase sigma factor): involved in, IMP PMID:18086184
- PA3410 (ECF subfamily sigma-70 factor): involved in, ISS PMID:18086184
- PA3899 (RNA polymerase sigma factor): involved in, ISS PMID:18086184
- PA4896 (RNA polymerase sigma factor): involved in, IMP PMID:18086184
